Protein-tyrosine phosphatase 1B (PTP1B)
Therapeutic Target Database, clinical trial target

Gene: PTPN1
Synonyms: Tyrosine-protein phosphatase non-receptor type 1; PTP-1B
Class: Phosphoric monoester hydrolase
EC number: EC 3.1.3.48
Function: Mediates dephosphorylation of EIF2AK3/PERK; inactivating the protein kinase activity of EIF2AK3/PERK. May play an important role in CKII- and p60c-src-induced signal transduction cascades. May regulate the EFNA5-EPHA3 signaling pathway which modulates cell reorganization and cell-cell repulsion. May also regulate the hepatocyte growth factor receptor signaling pathway through dephosphorylation of MET. Tyrosine-protein phosphatase which acts as a regulator of endoplasmic reticulum unfolded protein response.

Drugs by highest clinical status
Phase 2: IONIS-PTP1BRX (inhibitor)
Phase 1/2: TTP-814 (inhibitor)
Phase 1: Trodusquemine (inhibitor); KQ-791 (antagonist)
Terminated: JTT-551 (inhibitor)
